Organism: Mus musculus (genes given as human orthologs)
Source: Harmonizome dataset MPO Gene-Phenotype Associations
Set type: phenotype
Association: gene-phenotype associations from phenotyping studies of knockout mice
Measurement: association by various assays depending on phenotype

Genes (26):
RDH10, NKX2-1, VANGL2, CELSR1, NFIB, HOXA5, LOX, ITGA3, IGF2R, FGFR2, TCF21, EGFR, ADAM17, BMPER, TIMP3, FGF9, BAG6, NPAS3, STK11, NR3C1, MYCN, SHH, TMTC3, ITGA8, NUBP1,
FGF10

Gene set: abnormal branching involved in lung morphogenesis
anomaly in the process in which the branched structure of the respiratory airway tree is generated and organized (Mammalian Phenotype Ontology, MP_0011024)
Link: http://www.informatics.jax.org/searches/Phat.cgi?id=MP:0011024
